Organism: Drosophila melanogaster
Source: Gene Ontology annotations
Aspect: cellular component
Evidence codes: IBA biological aspect of ancestor

Genes annotated directly (2):
- CG15012 (uncharacterized protein): part of, IBA
- CG30423 (uncharacterized protein): part of, IBA

GO term: Vps55/Vps68 complex
A membrane-associated protein complex that is required for a late stage of endosomal transport. In budding yeast, this complex consists of Vps55p and Vps68p proteins.
Identifier: GO:0034424
Parent terms: is a membrane protein complex; part of endosome membrane
